Organism: Escherichia coli K-12
Source: iModulonDB, PRECISE 278
Method: independent component analysis of RNA-seq profiles; genes with weights of opposite sign move in opposite directions

Genes (8):
- flu (self recognizing antigen 43 (Ag43) autotransporter): weight +0.555
- yeeR (inner membrane protein YeeR): weight +0.363
- yeeS (RadC-like JAB domain-containing protein YeeS): weight +0.221
- entC (isochorismate synthase EntC): weight -0.125
- fur (DNA-binding transcriptional dual regulator Fur): weight +0.093
- menF (isochorismate synthase MenF): weight -0.092
- serB (phosphoserine phosphatase): weight -0.091
- thrA (fused aspartate kinase/homoserine dehydrogenase 1): weight +0.089

iModulon: flu-yeeRS
Function: Genes in CP4-44 prophage
Category: Biological Enrichment
